# peroxisome organization

Organism: Saccharomyces cerevisiae S288C
Source: Gene Ontology annotations
Aspect: biological process
Evidence codes: IBA biological aspect of ancestor; IDA direct assay; IEA electronic annotation; IGI genetic interaction; IMP mutant phenotype; IPI physical interaction; ISS sequence or structural similarity; NAS non-traceable author statement

A process that is carried out at the cellular level which results in the assembly, arrangement of constituent parts, or disassembly of a peroxisome. A peroxisome is a small, membrane-bounded organelle that uses dioxygen (O2) to oxidize organic molecules.

Genes annotated directly (26):
- DNM1 (dynamin-related GTPase DNM1): involved in, IGI with VPS1 PMID:16968746; IMP PMID:16968746
- PEX32 (Pex32p): involved in, IMP PMID:14617799; IBA; IEA
- PEX29 (Pex29p): involved in, IDA PMID:12707309; IMP PMID:12707309; IEA
- ADR1 (DNA-binding transcription factor ADR1): involved in, IMP PMID:1355328
- VPS1 (dynamin-like GTPase VPS1): involved in, IDA PMID:12707309; IMP PMID:12707309; IEA
- PIP2 (oleate-activated transcription factor PIP2): involved in, NAS PMID:12748191
- PEX31 (peroxisome biogenesis protein): involved in, IMP PMID:14617799; IBA; IEA
- PEX25 (Pex25p): involved in, IMP PMID:12135984
- PEX4 (E2 ubiquitin-protein ligase peroxin 4): involved in, IMP PMID:2568633
- OAF1 (oleate-activated transcription factor OAF1): involved in, NAS PMID:12748191
- PEX34 (Pex34p): involved in, IGI with PEX11 PMID:21441307; IGI with PEX27 PMID:21441307; IGI with PEX25 PMID:21441307; IMP PMID:21441307
- SNF7 (ESCRT-III subunit protein SNF7): involved in, IMP PMID:29588378
- PEX11 (Pex11p): involved in, ISS
- VPS20 (ESCRT-III subunit protein VPS20): involved in, IMP PMID:29588378
- FIS1 (Fis1p): involved in, IMP PMID:16968746
- PXA2 (ATP-binding cassette long-chain fatty acid transporter PXA2): involved in, IBA
- SNF4 (AMP-activated serine/threonine-protein kinase regulatory subunit SNF4): involved in, IMP PMID:1355328
- MDM10 (Mdm10p): involved in, IMP PMID:30908556
- PEX27 (Pex27p): involved in, IMP PMID:14517321; IPI with PEX25 PMID:14517321
- ANT1 (Ant1p): involved in, IMP PMID:11390660; IBA
- MDM12 (ERMES complex subunit MDM12): involved in, IMP PMID:30908556
- PEX30 (peroxisome biogenesis protein): involved in, IMP PMID:14617799; IBA; IEA
- PEX28 (Pex28p): involved in, IDA PMID:12707309; IMP PMID:12707309; IEA
- PXA1 (ATP-binding cassette long-chain fatty acid transporter PXA1): involved in, IBA
- GPX1 (glutathione peroxidase GPX1): involved in, IMP PMID:22659048
- PEX12 (ubiquitin-protein ligase peroxin 12): involved in, IBA; IEA

Genes annotated directly: involved in, IEA (4):
PEX1, PEX10, PEX2, PEX3

Complexes and other annotated entities (2):
- ESCRT-III complex: involved in, IDA PMID:29588378
- PIP2-OAF1 transcription factor complex: involved in, NAS PMID:12748191

Further genes annotated to more specific terms (35):
CAF4, CAJ1, CLA4, DJP1, DSL1, FRK1, GPD1, INP1, INP2, KIN4, LYS1, MDH2, MDV1, MYO2, PEX13, PEX14, PEX15, PEX17, PEX18, PEX19, PEX21, PEX22, PEX39, PEX5, PEX6,
PEX7, PEX8, PEX9, RPN11, RTG1, RTG3, RTN1, RTN2, SEC39, YOP1

Identifier: GO:0007031
Synonyms: peroxisome organisation
Parent terms: is a organelle organization
Child terms with annotated genes: peroxisome fission (11); ER-dependent peroxisome organization (10); peroxisome inheritance (8); protein localization to peroxisome (26)
